Organism: Candida parapsilosis CDC317
Source: Gene Ontology annotations
Aspect: molecular function
Evidence codes: IEA electronic annotation

Genes annotated directly: enables, IEA (24):
- CPAR2_602390 (uncharacterized protein)
- YCP4 (flavodoxin-like fold family protein)
- CPAR2_406830 (uncharacterized protein)
- PST3 (flavodoxin-like fold family protein)
- CPAR2_406810 (uncharacterized protein)
- OYE32 (Oye32p)
- CPAR2_406430 (uncharacterized protein)
- CPAR2_406820 (uncharacterized protein)
- CPAR2_602410 (alkene reductase)
- OSM1 (Osm1p)
- CPAR2_800290 (uncharacterized protein)
- GLT1 (glutamate synthase (NADH))
- CPAR2_600710 (uncharacterized protein)
- CPAR2_213030 (NAPDH-dependent diflavin reductase)
- OSM2 (fumarate reductase)
- CPAR2_702060 (uncharacterized protein)
- CPAR2_704150 (uncharacterized protein)
- NCP1 (Ncp1p)
- CPAR2_601380 (putative tRNA 4-demethylwyosine synthase)
- CPAR2_208580 (alkene reductase)
- NDH51 (Ndh51p)
- ECM17 (sulfite reductase (NADPH) subunit beta)
- CPAR2_207830 (uncharacterized protein)
- CPAR2_213660 (uncharacterized protein)

GO term: FMN binding
Binding to flavin mono nucleotide. Flavin mono nucleotide (FMN) is the coenzyme or the prosthetic group of various flavoprotein oxidoreductase enzymes.
Identifier: GO:0010181
Synonyms: flavin mononucleotide binding
Parent terms: is a ribonucleotide binding; is a anion binding
